Relations of Saccharomyces cerevisiae VPS52 in curated interaction databases, through Pathway Commons

VPS52 interacts with CCR4 (BioGRID) [PMID 29158339]; COG3 (IntAct/BioGRID) [PMID 18467557]; NAB2 (BioGRID) [PMID 19840948]; OLA1 (BioGRID) [PMID 22940862]; RPS3 (BioGRID) [PMID 22940862]; SPC24 (BioGRID) [PMID 22875988]; SPC25 (BioGRID) [PMID 22875988]; SSA1 (IntAct/BioGRID) [PMID 19536198, 22940862]; SSA2 (IntAct/BioGRID) [PMID 16429126, 19536198, 22940862]; VPS51 (IntAct/BioGRID) [PMID 11805826, 12446664, 12686613, 16429126, 27428774]; VPS53 (IntAct/BioGRID) [PMID 10637310, 11805826, 12377769, 12686613, 16429126, 16554755 and 1 more]; VPS54 (IntAct/BioGRID) [PMID 10637310, 11805826, 12377769, 12395193, 12686613, 16429126 and 4 more].
VPS52 is in a complex with VPS51 (IntAct) [PMID 14681455]; VPS53 (IntAct) [PMID 14681455]; VPS54 (IntAct) [PMID 14681455].